microRNA set: Neuroinflammation
Species: Homo sapiens
Database: miEAA, MNDR precursor

microRNAs (1):
- hsa-mir-155
